Organism: Homo sapiens
Source: Harmonizome dataset Pathway Commons Protein-Protein Interactions
Set type: interacting protein
Association: protein-protein associations from low-throughput or high-throughput protein-protein interaction data
Measurement: association by data aggregation

Genes (1400):
AARS1, ABCE1, ABI1, ABR, ACACA, ACAP2, ACAT1, ACO2, ACP1, ACSF2, ACSL1, ACSL3, ACSL4, ACSM3, ACTB, ACTBL2, ACTC1, ACTN4, ACTR2, ACTR3, ADAMTSL4, ADRM1, AFDN, AFG3L2, AGFG1,
AGK, AGPS, AHCY, AIFM1, AIMP2, AK2, AKAP8L, AKR7A2, ALB, ALDH18A1, ALDH3A2, AMPD1, ANAPC7, ANKFY1, ANKHD1, ANKRD17, ANXA1, ANXA2, ANXA6, ANXA9, AP1S1, AP2A1, AP2A2, AP2B1, AP2M1,
AP2S1, AP3B1, AP3D1, AP3M1, AP3S1, APMAP, APOE, APPL2, APRT, ARAF, ARAP3, ARCN1, ARF5, ARF6, ARFGEF1, ARFGEF2, ARFIP1, ARFRP1, ARG1, ARHGAP1, ARHGAP17, ARHGAP18, ARHGAP8, ARHGEF1, ARHGEF10L,
ARHGEF2, ARHGEF26, ARL15, ARL2, ARL5A, ARL6IP1, ARL8B, ARPC3, ARPC4, ASNS, ATAD3A, ATAD3B, ATG3, ATG4B, ATG7, ATP1A1, ATP1A2, ATP1B3, ATP2A2, ATP2B4, ATP5F1A, ATP5F1B, ATP5F1C, ATP5F1D, ATP5ME,
ATP5PB, ATP5PD, ATP5PF, ATP5PO, ATP6V0C, ATP6V1A, ATP6V1B2, ATP6V1C1, ATP6V1C2, ATP6V1D, ATP6V1E1, ATP6V1H, ATR, ATXN10, ATXN2L, AUP1, B3GNT1, BAG4, BAIAP2, BCAP31, BCAS2, BCKDHA, BIN1, BLOC1S1, BLOC1S2,
BLOC1S4, BLVRB, BNIP1, BOLA2, BRIX1, BUB3, BYSL, C18orf32, C1QBP, C8orf33, CAB39, CACYBP, CAD, CALM1, CALR, CANX, CAPN1, CAPNS1, CAPRIN1, CAPZB, CASK, CBL, CBR3, CBS, CBX3,
CCAR1, CCNC, CCT2, CCT3, CCT4, CCT6A, CCT7, CCT8, CD2AP, CDC23, CDC42, CDC42BPB, CDC42BPG, CDC42SE2, CDC5L, CDIPT, CDK1, CDK11A, CDK19, CDK5, CEP57, CEP63, CERS1, CERS2, CFL1,
CHCHD3, CHD4, CHEK1, CHMP2A, CHMP4B, CHMP6, CHP1, CIB1, CIP2A, CIRBP, CISD2, CKAP5, CKB, CLASP2, CLCC1, CLCN7, CLIC1, CLN5, CLPB, CLPTM1, CLPX, CLTA, CLTC, CLTCL1, CNBP,
CNN3, CNOT1, COA6, COASY, COG3, COG4, COG5, COMT, COPA, COPB1, COPB2, COPE, COPZ1, CORO1C, COXFA4, CPLX1, CPSF1, CPSF6, CPSF7, CRKL, CSE1L, CSNK1A1, CSNK1D, CSNK2A2, CSNK2B,
CSTB, CSTF1, CTPS1, CTSA, CTSD, CTSH, CUL1, CUL2, CUL3, CUX1, CYB5R1, CYB5R3, CYCS, CYP51A1, DAP3, DARS1, DAZAP1, DBN1, DCTN2, DDB1, DDOST, DDX1, DDX17, DDX18, DDX20,
DDX21, DDX24, DDX27, DDX39B, DDX3X, DDX42, DDX5, DDX6, DECR1, DGAT2L7P, DGKQ, DHCR7, DHRS7, DHRS7B, DHX15, DHX16, DHX30, DHX57, DHX9, DIAPH1, DIMT1, DKC1, DNAAF4, DNAJA1, DNAJA2,
DNAJB12, DNAJC10, DNAJC7, DNM1L, DNM2, DNMT1, DOCK1, DOCK5, DOP1B, DPM1, DRG1, DSP, DTNBP1, DUSP3, DUT, DYNC1H1, DYNC1I2, DYNC1LI1, DYNC1LI2, DYNLL1, DYNLRB1, EBNA1BP2, ECSIT, EDC4, EEF1A1,
EEF1A2, EEF1B2, EEF1D, EEF1E1, EEF1G, EEF2, EFTUD2, EGFR, EHD1, EHD4, EIF2S1, EIF3A, EIF3B, EIF3C, EIF3D, EIF3E, EIF3I, EIF3K, EIF3L, EIF4A1, EIF4A3, EIF4E, EIF4G1, EIF4G2, EIF4H,
EIF5A, EIF6, ELAVL1, ELMO3, EMD, ENO1, ENO2, EPB41L2, EPB41L5, EPHB2, EPHX1, EPN1, EPRS1, EPS15, EPS15L1, ERBB3, ERBIN, ERGIC1, ERGIC2, ERLIN1, ERLIN2, ESD, ESYT1, ESYT2, ETF1,
EWSR1, EXOC1, EXOC2, EXOC3, EXOC4, EXOC5, EXOC6, EXOC7, EXOC8, EXOSC1, EXOSC10, EXOSC2, EXOSC4, EXOSC9, EXPH5, FAF2, FANCD2, FAR1, FARSB, FASN, FAU, FBL, FBXW11, FDFT1, FERMT1,
FERMT3, FGD3, FGD4, FIG4, FIS1, FKBP4, FLCN, FLII, FLNA, FLNC, FLOT1, FNBP1, FNBP1L, FNIP1, FSCN1, FTSJ3, FUBP1, FUBP3, FUS, G3BP1, GABARAP, GABARAPL1, GABARAPL2, GADD45GIP1, GALC,
GALK1, GANAB, GAPDH, GAPVD1, GAR1, GART, GBA1, GBF1, GCN1, GDI2, GDPD1, GFAP, GIMAP5, GLA, GLRX3, GLUD1, GM2A, GMPPA, GMPS, GNA11, GNAI3, GNAQ, GNB1L, GNL3, GNPAT,
GOLGA2, GOLGA7, GOLIM4, GOLPH3, GOLPH3L, GOLT1B, GOPC, GOSR1, GOSR2, GP1BB, GPAT4, GPC4, GPC6, GPRC5A, GRB2, GRSF1, GRTP1, GRWD1, GSK3B, GSTK1, GSTP1, GTF2B, GTF2I, GTPBP1, GYG1,
GYS1, GYS2, H1-0, H1-10, H1-2, H1-4, H1-5, H2AC4, H2AZ2, H2BC13, H2BC21, H3-4, H4C6, HACD3, HADHA, HADHB, HAT1, HAUS1, HAUS3, HAX1, HBA2, HBE1, HBG1, HBG2, HBZ,
HEATR1, HECTD1, HGS, HIP1, HIP1R, HK2, HLA-B, HLA-C, HM13, HMGA1, HMGB1, HMGB2, HNF4A, HNRNPA0, HNRNPA1, HNRNPA2B1, HNRNPA3, HNRNPAB, HNRNPC, HNRNPD, HNRNPDL, HNRNPF, HNRNPH1, HNRNPH2, HNRNPH3,
HNRNPK, HNRNPL, HNRNPM, HNRNPR, HNRNPU, HOOK1, HOOK2, HP1BP3, HPRT1, HSD17B10, HSD17B12, HSD17B4, HSDL2, HSP90AA1, HSP90AA2P, HSP90AB1, HSP90B1, HSPA1B, HSPA1L, HSPA4, HSPA5, HSPA6, HSPA7, HSPA8, HSPA9,
HSPB1, HSPD1, HSPE1, HSPH1, HTT, HUWE1, IARS1, ICAM2, IDE, IGF2BP1, IGF2BP2, IGF2BP3, IGF2R, IGHG1, ILF2, ILF3, ILK, IMMT, INPPL1, IPO5, IPO7, IPO8, IPO9, IQGAP1, IRF9,
IST1, ITGA4, ITGA5, ITGB1, ITPK1, ITSN2, JAK1, KBTBD6, KCNH2, KEAP1, KHDRBS1, KHSRP, KIDINS220, KIF11, KIF2C, KIF5B, KLC1, KLC2, KLC4, KLHDC2, KNTC1, KPNA2, KRT1, KRT10, KRT13,
KRT14, KRT16, KRT18, KRT19, KRT2, KRT24, KRT33B, KRT5, KRT6A, KRT6C, KRT71, KRT75, KRT8, KRT85, KRT9, KYAT3, LAMP1, LAMP2, LAMTOR3, LANCL1, LARP1, LARS1, LDHA, LDHB, LEMD3,
LETM1, LGALS1, LGALS3BP, LGMN, LIN7C, LLGL1, LMAN2, LMBR1, LMNA, LMNB1, LONP1, LPCAT1, LRBA, LRPPRC, LRRC15, LRRC59, LSG1, LSM2, LSM3, LYAR, LYN, LYPLA1, MACF1, MACROD1, MACROH2A1,
MAD2L1, MAP1LC3B, MAP1LC3C, MAP1S, MAP2K2, MAP2K3, MAP2K4, MAP4, MAPK1, MAPK13, MAPK14, MAPK3, MAPK8, MAPKAPK2, MARS1, MATR3, MBNL1, MCM2, MCM3, MCM5, MCM6, MCM7, MDH2, MDN1, MED12,
MED13, MED13L, MED14, MED15, MED16, MED17, MED20, MED23, MED24, MED25, MED26, MED27, MED29, MED4, MED8, MED9, MEMO1, MEPCE, MIF, MOB1B, MOGS, MON2, MOSPD2, MOV10, MPP2,
MRPL19, MRPS23, MRTO4, MSH6, MSN, MTDH, MTHFD1, MTOR, MTREX, MTX1, MVB12A, MVP, MYBBP1A, MYH10, MYH9, MYL4, MYL6, MYO18A, MYO6, MYOF, NAA15, NAA38, NAAA, NACA, NAGLU,
NAP1L1, NAPA, NAPG, NAT10, NBR1, NCAPD3, NCAPG, NCLN, NCOA7, NCSTN, NDUFA2, NDUFS1, NDUFS2, NDUFS3, NEDD1, NEDD4, NEDD8, NEK6, NEK9, NEU1, NF1, NF2, NIBAN2, NIP7, NIPSNAP1,
NIPSNAP2, NKIRAS2, NKRF, NLRX1, NOMO1, NONO, NOP2, NOP56, NOP58, NPM1, NQO1, NRAS, NSDHL, NSF, NSMAF, NSUN2, NTPCR, NUCLEOLIN, NUDC, NUDT1, NUDT16L1, NUDT21, NUP155, NUP188, NUP205,
NUP210, NUP214, NUP88, NUP93, NXF1, OSBP, OSBPL11, OSBPL3, OSBPL8, OXSR1, PABPC1, PABPC4, PACSIN2, PAFAH1B3, PAICS, PARP1, PCBD1, PCBP1, PCBP2, PCM1, PCMT1, PCTP, PCYOX1, PDCD10, PDCD4,
PDCD6IP, PDHA1, PDHB, PDIA6, PDS5A, PDS5B, PDXK, PDZD8, PES1, PFDN2, PFKP, PFN1, PGAM5, PGRMC1, PGRMC2, PHB2, PHF5A, PHGDH, PHLDA2, PHLDA3, PI4K2A, PI4KA, PICALM, PICK1, PIK3R1,
PIK3R2, PIK3R4, PIKFYVE, PIN1, PIP4P1, PITPNA, PITPNM1, PKM, PLA2G4A, PLEC, PLEK2, PLEKHA1, PLEKHF2, PLIN3, PLOD1, PLRG1, PMF1, PMVK, PNP, POFUT2, POLR1A, POLR2A, POLR2B, PPA1, PPIA,
PPID, PPIH, PPIL1, PPM1B, PPP1CA, PPP1CB, PPP1CC, PPP2CA, PPP2R1A, PPP2R1B, PPP2R2A, PPP2R2B, PPP6C, PPT1, PRDX1, PRDX2, PRDX3, PRDX4, PRDX6, PRH2, PRKAA1, PRKAB1, PRKAG1, PRKAR2A, PRKCI,
PRKCZ, PRKDC, PRKN, PRMT1, PRMT5, PRPF19, PRPF3, PRPF6, PRPF8, PRRC2C, PSAP, PSEN1, PSMA1, PSMA3, PSMA4, PSMA5, PSMA6, PSMA7, PSMB1, PSMB2, PSMB6, PSMC4, PSMC5, PSMC6, PSMD11,
PSMD12, PSMD13, PSMD2, PSMD3, PSMD9, PSME3, PSMG3, PTBP1, PTGES2, PTGES3, PTK2, PTK2B, PTOV1, PTP4A1, PTP4A3, PTPN1, PTPN11, PTPN23, PTPN6, PTPN9, PUF60, PUM1, PWP1, PYCR1, PYCR2,
QARS, QKI, RAB10, RAB11A, RAB13, RAB14, RAB18, RAB1A, RAB1B, RAB20, RAB21, RAB25, RAB2A, RAB35, RAB3GAP2, RAB43, RAB4A, RAB5A, RAB5B, RAB5C, RAB6A, RAB7A, RAB8A, RAB9A, RABL2A,
RAC1, RAC2, RACK1, RAD23B, RAI14, RALA, RALB, RALY, RAN, RANBP1, RANBP6, RANGAP1, RAP1A, RAP1B, RAP1GDS1, RAP2B, RARS1, RAVER1, RB1, RB1CC1, RBBP4, RBM14, RBM28, RBM3, RBM39,
RBM4, RBMX, RBMXL2, RBX1, RCBTB1, RCC1, RCC2, RCN2, RDH11, RDH13, REPS1, RFC3, RFC4, RFC5, RHEB, RHOA, RHOF, RHOG, RHOT1, RHOT2, RIC8A, RIN1, RINT1, RMND1, RNF213,
RNMT, RO60, ROCK1, RPA1, RPF2, RPL10, RPL10A, RPL10L, RPL11, RPL12, RPL13, RPL13A, RPL14, RPL15, RPL17, RPL18, RPL18A, RPL19, RPL21, RPL22, RPL23, RPL23A, RPL24, RPL26, RPL26L1,
RPL27, RPL27A, RPL28, RPL3, RPL30, RPL31, RPL32, RPL35, RPL36, RPL37A, RPL38, RPL4, RPL5, RPL6, RPL7, RPL7A, RPL7L1, RPL8, RPLP0, RPLP1, RPLP2, RPN1, RPS10, RPS11, RPS13,
RPS14, RPS15A, RPS16, RPS17, RPS18, RPS19, RPS2, RPS20, RPS21, RPS23, RPS24, RPS25, RPS26, RPS27, RPS28, RPS3, RPS3A, RPS4X, RPS5, RPS6, RPS6KA1, RPS6KA3, RPS6KA4, RPS6KA5, RPS7,
RPS8, RPS9, RPSA, RRAS, RRAS2, RRP1, RRS1, RSL1D1, RSU1, RTCB, RTN3, RTN4, RUFY1, RUVBL1, RUVBL2, S100A7, S100A8, SACM1L, SAR1B, SARS1, SART3, SCAMP1, SCAMP2, SCAMP3, SCAMP4,
SCAP, SCARB2, SCCPDH, SCFD1, SCFD2, SCO2, SCRIB, SCYL1, SDCBP, SDF4, SDHA, SDHB, SEC22B, SEC23A, SEC23B, SEC24A, SEC24B, SEC24C, SEC31A, SEC61A1, SEC61B, SEC61G, SEL1L, SELENBP1, SEPTIN10,
SEPTIN11, SEPTIN2, SEPTIN7, SEPTIN8, SEPTIN9, SERBP1, SF1, SF3B1, SF3B3, SFPQ, SFT2D2, SGK3, SH2D3A, SH3BP1, SH3GL2, SH3GLB1, SH3GLB2, SHD, SHMT2, SIGMAR1, SKP1, SLC25A3, SLC25A5, SLC25A6, SLC2A1,
SLC30A9, SLC3A2, SLC7A5, SLIRP, SLK, SMAD2, SMAD4, SMARCA4, SMARCA5, SMARCB1, SMC1A, SMC3, SMC4, SMCHD1, SNAP23, SNAP29, SNAPIN, SND1, SNF8, SNRNP200, SNRNP70, SNRPA, SNRPA1, SNRPB, SNRPC,
SNRPD1, SNRPD2, SNRPD3, SNRPE, SNRPF, SNRPG, SNTB2, SNU13, SNX1, SNX12, SNX13, SNX14, SNX15, SNX17, SNX2, SNX27, SNX3, SNX4, SNX5, SNX6, SNX7, SNX8, SNX9, SPAG5, SPC25,
SPTAN1, SPTBN1, SPTLC1, SPTLC2, SQSTM1, SRM, SRP14, SRP68, SRP72, SRP9, SRPRB, SRRM2, SRSF1, SRSF10, SRSF3, SRSF5, SRSF6, SRSF7, SRSF9, SSB, SSBP1, SSR4, SSRP1, STAM, STARD7,
STAT1, STAT3, STAT5A, STAT5B, STAT6, STBD1, STEAP3, STK38, STK39, STMN1, STOM, STOML2, STON2, STT3A, STT3B, STX12, STX17, STX18, STX3, STX4, STX5, STX7, STXBP2, STXBP3, SUCLA2,
SYK, SYNCRIP, SYNJ2BP, TAF15, TAGLN2, TAOK1, TAOK3, TAP1, TAP2, TARDBP, TARS1, TBC1D1, TBC1D10B, TBC1D17, TBC1D4, TBC1D9B, TBCD, TCERG1, TCP1, TECPR2, TEFM, TELO2, TERF2, TEX10, TFAM,
TFG, TFRC, TGFBRAP1, THOC6, TIA1, TIAL1, TIMM50, TJP2, TLN1, TM9SF1, TM9SF4, TMED1, TMED9, TMEM160, TMEM161A, TMPO, TMX1, TNFAIP8, TNK1, TNPO1, TNRC6B, TOMM34, TOMM70, TOP1, TOP2A,
TOR1AIP1, TPI1, TRA2A, TRAFD1, TRAP1, TRAPPC3, TRAPPC4, TRAPPC5, TRIM28, TRIP13, TSC1, TSG101, TSR1, TSR2, TTC19, TTC9C, TTI1, TTLL12, TUBA1B, TUBA1C, TUBA4A, TUBB, TUBB1, TUBB2A, TUBB4B,
TUBB6, TUBGCP2, TUFM, TXLNA, TXN, U2AF1, U2AF2, U2SURP, UBA52, UBAP2L, UBC, UBD, UBE2M, UBE2NL, UBE3C, UBL5, UBR4, UCK2, UNC45A, UNC80, UNC93B1, UPF1, URGCP, USE1, USO1,
USP9X, UTP18, VAC14, VAMP3, VAMP8, VAPA, VAPB, VARS1, VASP, VAT1, VCAM1, VCL, VCP, VDAC1, VDAC2, VIM, VPS11, VPS16, VPS18, VPS25, VPS26A, VPS28, VPS29, VPS33A, VPS33B,
VPS35, VPS36, VPS37B, VPS39, VPS45, VPS51, VPS52, VRK1, VTA1, WASH2P, WASHC4, WASHC5, WBP2, WDFY1, WDFY3, WDR36, WDR77, WDR82, WLS, WRNIP1, XPO1, XPO4, XPO5, XPO7, XPOT,
XRCC5, XRCC6, XRN2, YAE1, YARS1, YBX1, YBX3, YES1, YIF1A, YKT6, YME1L1, YTHDC2, YTHDF2, YWHAB, YWHAE, YWHAG, YWHAQ, YWHAZ, ZC3H4, ZC3HAV1L, ZFPL1, ZNF510, ZW10, ZWILCH, ZYX

Gene list: TBC1D15
TBC1 domain family, member 15. This gene encodes a member of the Ras-like proteins in brain-GTPase activating protein superfamily that share a conserved Tre-2/Bub2/Cdc16 domain. The encoded protein interacts with Ras-like protein in brain 5A and may function as a regulator of intracellular trafficking. Alternate splicing results in multiple transcript variants. [provided by RefSeq, Apr 2009] (NCBI Entrez Gene Database, 64786)
Link: http://www.ncbi.nlm.nih.gov/gene/64786
